Organism: Homo sapiens
Source: Gene Ontology annotations
Aspect: biological process
Evidence codes: IBA biological aspect of ancestor; IC inferred by curator; IEA electronic annotation; IMP mutant phenotype; ISS sequence or structural similarity; NAS non-traceable author statement

Genes annotated directly (42):
- ACE (angiotensin I converting enzyme): involved in, ISS (occurs in heart left ventricle; occurs in cardiac muscle cell); IEA
- AKAP9 (A-kinase anchoring protein 9): involved in, IMP PMID:18093912
- ANK2 (ankyrin 2): involved in, IMP PMID:12571597; IMP PMID:15178757; IMP PMID:17242276; IMP PMID:21859974; 1 more
- BIN1 (bridging integrator 1): involved in, ISS (occurs in cardiac muscle cell)
- CACNA1C (calcium voltage-gated channel subunit alpha1 C): involved in, IMP PMID:15454078; IMP PMID:15863612; IMP PMID:17224476; IMP PMID:26253506
- CACNA1D (calcium voltage-gated channel subunit alpha1 D): involved in, IMP PMID:21131953
- CACNA1G (calcium voltage-gated channel subunit alpha1 G): involved in, ISS
- CACNA2D1 (calcium voltage-gated channel auxiliary subunit alpha2delta 1): involved in, IMP PMID:25527503
- CACNB2 (calcium voltage-gated channel auxiliary subunit beta 2): involved in, IMP PMID:17224476
- CAMK2D (calcium/calmodulin dependent protein kinase II delta): involved in, IC PMID:22514276
- CAV1 (caveolin 1): involved in, ISS; IEA
- CTNNA3 (catenin alpha 3): involved in, IMP PMID:23136403
- DSC2 (desmocollin 2): involved in, IMP PMID:23863954
- DSG2 (desmoglein 2): involved in, IMP PMID:16505173; IMP PMID:23381804
- DSP (desmoplakin): involved in, IMP PMID:12373648
- HCN1 (hyperpolarization activated cyclic nucleotide gated potassium channel 1): involved in, NAS PMID:16043489
- HCN3 (hyperpolarization activated cyclic nucleotide gated potassium channel 3): involved in, NAS PMID:16043489
- HCN4 (hyperpolarization activated cyclic nucleotide gated potassium channel 4): involved in, IMP PMID:12750403; NAS PMID:20829353
- ISL1 (ISL LIM homeobox 1): acts upstream of, ISS
- JUP (junction plakoglobin): involved in, IMP PMID:17924338
- KCNA5 (potassium voltage-gated channel subfamily A member 5): involved in, IMP PMID:19343045; IMP PMID:23264583
- KCND3 (potassium voltage-gated channel subfamily D member 3): involved in, IMP PMID:21349352
- KCNE1 (potassium voltage-gated channel subfamily E regulatory subunit 1): involved in, IMP PMID:10400998; IBA
- KCNE2 (potassium voltage-gated channel subfamily E regulatory subunit 2): involved in, IMP PMID:10219239; IBA
- KCNE3 (potassium voltage-gated channel subfamily E regulatory subunit 3): involved in, IMP PMID:22987075; IBA
- KCNE4 (potassium voltage-gated channel subfamily E regulatory subunit 4): involved in, IBA
- KCNE5 (potassium voltage-gated channel subfamily E regulatory subunit 5): involved in, IMP PMID:18313602; IMP PMID:21493962; IBA
- KCNH2 (potassium voltage-gated channel subfamily H member 2): acts upstream of or within, IMP PMID:7889573 | involved in, IMP PMID:21536673; IBA
- KCNH6 (potassium voltage-gated channel subfamily H member 6): involved in, IBA
- KCNJ2 (potassium inwardly rectifying channel subfamily J member 2): involved in, IMP PMID:15761194
- KCNJ3 (potassium inwardly rectifying channel subfamily J member 3): involved in, IC PMID:20560207
- KCNJ5 (potassium inwardly rectifying channel subfamily J member 5): involved in, IMP PMID:20560207
- KCNQ1 (potassium voltage-gated channel subfamily Q member 1): involved in, IMP PMID:8528244
- PKP2 (plakophilin 2): involved in, IMP PMID:17980246; IMP PMID:22889254
- SCN1B (sodium voltage-gated channel beta subunit 1): involved in, IMP PMID:19808477; IBA
- SCN2B (sodium voltage-gated channel beta subunit 2): involved in, IMP PMID:19808477
- SCN3B (sodium voltage-gated channel beta subunit 3): involved in, IMP PMID:20042427; IMP PMID:21051419; IBA
- SCN4B (sodium voltage-gated channel beta subunit 4): involved in, IMP PMID:17592081
- SCN5A (sodium voltage-gated channel alpha subunit 5): involved in, IMP PMID:21895525
- SRC (SRC proto-oncogene, non-receptor tyrosine kinase): involved in, ISS; IEA
- TRPM4 (transient receptor potential cation channel subfamily M member 4): involved in, IMP PMID:27207958
- YWHAE (tyrosine 3-monooxygenase/tryptophan 5-monooxygenase activation protein epsilon): involved in, IC PMID:11953308

Complexes and other annotated entities (3):
- HCN4 channel complex: involved in, NAS PMID:20829353
- HCN1 channel complex: involved in, NAS PMID:16043489
- HCN3 channel complex: involved in, NAS PMID:16043489

GO term: regulation of heart rate by cardiac conduction
A cardiac conduction process that modulates the frequency or rate of heart contraction.
Identifier: GO:0086091
Parent terms: is a regulation of heart rate; is a cardiac conduction
